Organism: Homo sapiens
Source: miEAA, MirGeneDB node family precursor

microRNAs (2):
- hsa-mir-187
- hsa-mir-489

microRNA set: Osteichthyes
